Organism: Homo sapiens
Source: Harmonizome dataset NURSA Protein Complexes
Set type: protein complex
Association: protein-protein complex associations by identification of protein in complex recovered using IP-MS
Measurement: protein complex by immuno-precipitation followed by mass spectrometry

Genes (369):
AARS1, ACTB, ACTC1, ACTG1, ACTG2, ACTL6A, ACTN4, ACTR2, AHNAK, ALDOA, ALYREF, ANXA2, ARK2N, B3GLCT, BAG6, BAZ1A, BAZ1B, BTNL8, C4B, CALD1, CASD1, CCAR2, CCND1, CCNH, CCT4,
CCT7, CCT8, CDK4, CDSN, CHD4, CKAP5, CLTC, CLTCL1, CPSF1, CPSF2, CPSF3, CPSF4, CPSF6, CSE1L, CSNK1A1, CSTF1, CSTF2, CSTF3, CUL5, DCD, DDB1, DDX17, DDX21, DDX23, DDX3X,
DDX3Y, DDX5, DDX50, DDX52, DHPS, DHX15, DHX9, DIDO1, DKC1, DSG1, DSP, DYNC1H1, DYNLL2, DYRK4, EEF1A1, EEF1A2, EEF1G, EEF2, EFTUD2, EIF2S1, EIF4A2, ELAVL1, ELOA, EP400, EPRS1,
ERO1A, EWSR1, EXOC4, EXOC6, EXOC6B, EXOC7, EXOC8, EXOSC10, EXOSC4, EXOSC6, FASN, FBL, FEN1, FIP1L1, FKBP15, FLG, FLG2, FLNA, FUS, GAPDH, GATAD2A, GATAD2B, GET4, GSN, GTF2H2B,
GTF2H4, GTF2I, GTF3C1, GTF3C2, GTF3C5, H1-1, H1-10, H1-3, H2AC8, H2BC10, H4C16, HCFC1, HDAC1, HDGF, HEATR6, HERC2, HMG20A, HNRNPA0, HNRNPA1, HNRNPA2B1, HNRNPA3, HNRNPAB, HNRNPC, HNRNPD, HNRNPDL,
HNRNPH3, HNRNPK, HNRNPM, HNRNPR, HNRNPU, HNRNPUL1, HRNR, HSD17B4, HSP90AA1, HSP90AB1, HSP90B1, HSPA1B, HSPA1L, HSPA2, HSPA4, HSPA5, HSPA6, HSPA8, HSPA9, HSPB1, HSPD1, HSPH1, IGFBP3, ILF2, ILF3,
INTS2, IPO7, IQGAP1, IRF2BPL, JPT2, JUP, KARS1, KAT7, KCTD1, KCTD15, KNSTRN, KPNB1, LDAF1, LDHA, LDHB, LMNA, LOC100130283, LRRFIP1, MAP1S, MATR3, MDC1, MKI67, MTA1, MTA2, MTHFD1,
MTREX, MVP, MYCBP, MYH14, MYH9, NACA, NIF3L1, NMNAT1, NONO, NOP2, NOP56, NPM1, NSD1, NUCLEOLIN, NUDT21, NUMA1, OSBPL10, OSBPL11, OSBPL9, PABPC1, PARP1, PBRM1, PCBP1, PCBP2, PCMTD1,
PCMTD2, PCNA, PGAM1, PGK1, PHF14, PHLDB1, PKM, POLR2A, PPIA, PPIP5K2, PRC1, PRKDC, PRPF19, PRPF3, PRPF4, PRPF6, PRPF8, PSMC6, PSPC1, PYCR3, PYM1, RABEP2, RARS1, RBM14, RBM15,
RBM39, RBM4, RBMX, RBMXL1, RFC1, RFC2, RFC3, RFC4, RFC5, RIF1, RPL10, RPL11, RPL12, RPL13, RPL15, RPL17P39, RPL18, RPL19, RPL21, RPL23A, RPL24, RPL26L1, RPL27, RPL28, RPL29,
RPL3, RPL4, RPL5, RPL6, RPL7, RPL7A, RPL8, RPLP0, RPLP1, RPLP2, RPRD1B, RPS13, RPS14, RPS16, RPS17, RPS18, RPS2, RPS20, RPS25, RPS27A, RPS28, RPS3, RPS3A, RPS4X, RPS4Y1,
RPS6, RPS7, RPS8, RRBP1, RUFY1, RUVBL1, RUVBL2, S100A14, S100A7, S100A8, S100A9, SAFB, SART1, SCAF11, SERPINB13, SERPINB4, SET, SF3B1, SF3B2, SF3B3, SFPQ, SLTM, SMARCA1, SMARCA5, SMARCB1,
SMARCC2, SNRNP200, SNRNP40, SNRPA, SNRPE, SNRPN, SNX16, SPAG5, SPATS2, SPTAN1, SPTBN1, SRBD1, SRP14, SUMO2, SUMO4, SYMPK, SYNCRIP, TACC1, TACC3, TAF15, TARDBP, TCOF1, TFAP2A, THAP12, THOC6,
TKT, TOP1, TOP1MT, TOP2A, TOP2B, TPI1, TPM3, TPM4, TPR, TRIM28, TRIP12, TRPS1, TRRAP, TUBA1B, TUBA3E, TUBA4A, TUBB, TUBB2A, TUBB3, TUBB4B, TUBB6, U2AF1, UBA1, UBTF, UGDH,
USP39, VIM, WARS1, WDR33, WDR5, WIZ, WTAP, XRCC6, YBX1, YWHAE, YWHAZ, ZC3H13, ZFP37, ZMYND8, ZNF444, ZNF451, ZNF574, ZNF691, ZNRD2

Gene list: BL2255 (PRKRIR)
